Organism: Homo sapiens
Source: HGNC gene groups

Members (19):
LCE5A, LCE6A, LCE7A, LCE3D, LCE1D, LCE1B, LCE3C, LCE2B, LCE1A, LCE2A, LCE3A, LCE1E, LCE2D, LCE3E, LCE2C, LCE1C, LCE1F, LCE3B, LCE4A

Gene group: Late cornified envelope proteins (LCE)
References: PMID:15854049.
Identifier: HGNC group 627
Parent terms: subgroup of Small proline rich proteins (SPRR); subgroup of Epidermal differentiation complex
